alpha9-beta1 integrin-vascular cell adhesion molecule-1 complex
Homo sapiens, Gene Ontology annotations

A protein complex that consists of an alpha9-beta1 integrin complex bound to vascular cell adhesion molecule-1.

Identifier: GO:0071065
Parent terms: is a plasma membrane protein complex
Aspect: cellular component
Evidence codes: IBA biological aspect of ancestor; IDA direct assay

Genes annotated directly (1):
- VCAM1 (vascular cell adhesion molecule 1): part of, IDA PMID:15220135; IBA
